Organism: Macaca mulatta
Source: Gene Ontology annotations
Aspect: biological process
Evidence codes: IEA electronic annotation

Genes annotated directly (2):
- IFNG (interferon gamma): involved in, IEA
- TNF (tumor necrosis factor): involved in, IEA

GO term: positive regulation of vitamin D biosynthetic process
Any process that increases the rate, frequency or extent of a vitamin D biosynthetic process. Vitamin D biosynthesis is the chemical reactions and pathways resulting in the formation of vitamin D, any of a group of related, fat-soluble compounds that are derived from delta-5,7 steroids and play a central role in calcium metabolism. Specific forms of vitamin D include calciferol (ergocalciferol; vitamin D2) and cholecalciferol (calciol; vitamin D3).
Identifier: GO:0060557
Parent terms: is a positive regulation of steroid biosynthetic process; is a positive regulation of vitamin metabolic process; is a regulation of vitamin D biosynthetic process
Regulates: positively regulates vitamin D biosynthetic process
